Organism: Candida parapsilosis CDC317
Source: Gene Ontology annotations
Aspect: biological process
Evidence codes: IEA electronic annotation

Genes annotated directly: acts upstream of or within, IEA (8):
BCY1, CYR1, IRA2, PDE1, PDE2, RAS1, TPK1, TPK2

GO term: regulation of glycogen metabolic process
Any process that modulates the frequency, rate or extent of the chemical reactions and pathways involving glycogen.
Identifier: GO:0070873
Synonyms: regulation of glycogen metabolism
Parent terms: is a regulation of polysaccharide metabolic process; is a regulation of generation of precursor metabolites and energy
Regulates: regulates glycogen metabolic process
